Phenotype: decreased cytoplasmic translational initiation during cellular response to osmotic stress
Species: Schizosaccharomyces pombe
Database: PomBase single-locus phenotype annotations
Description: A cellular process phenotype observed in the vegetative growth phase of the life cycle in which the occurrence of translational initiation in the cytoplasm is decreased during a cellular response to osmotic stress.
Identifier: FYPO:0006231
Synonyms: decreased cytoplasmic translation initiation during cellular response to osmotic stress; decreased cytoplasmic translational initiation during cellular response to osmotic stress during vegetative growth; reduced cytoplasmic translational initiation during cellular response to osmotic stress
Parent terms: is a decreased cytoplasmic translational initiation

Genes whose perturbation gives this phenotype (2):
- sty1 (mitogen-activated protein kinase Sty1): spc1-M13 (unknown, Not assayed or wild type, Other) PMID:16278445
- wis1 (mitogen-activated protein kinase kinase Wis1): wis1delta (deletion, Other) PMID:16278445
